Disease: diabetic retinopathy
Species: Caenorhabditis elegans
Database: Alliance of Genome Resources disease annotations
Description: Disease of the RETINA as a complication of DIABETES MELLITUS. It is characterized by the progressive microvascular complications, such as ANEURYSM, interretinal EDEMA, and intraocular PATHOLOGIC NEOVASCULARIZATION.
Identifier: DOID:8947
Synonyms: diabetic retinopathies; retinal abnormality - diabetes-related
Parent terms: is a diabetic angiopathy; is a retinal vascular disease
Child terms with annotated genes: proliferative diabetic retinopathy (19); background diabetic retinopathy (8)
Evidence codes: IEA electronic annotation

Associated genes (81):
- acn-1 (Inactive angiotensin-converting enzyme-related protein): marker via orthology, IEA based on ACE (Hsa) | implicated via orthology, IEA based on ACE (Hsa); IEA based on ACE (Hsa), ACE2 (Hsa)
- aco-1 (Cytoplasmic aconitate hydratase): implicated via orthology, IEA based on Ireb2 (Rno)
- age-1 (Phosphatidylinositol 3-kinase age-1): marker via orthology, IEA based on Pik3cg (Rno)
- akt-1 (Serine/threonine-protein kinase akt-1): marker via orthology, IEA based on Akt1 (Rno)
- akt-2 (Serine/threonine-protein kinase akt-2): marker via orthology, IEA based on Akt1 (Rno)
- alh-5 (Aldehyde dehydrogenase): implicated via orthology, IEA based on aldh3b1 (Dre)
- atg-7 (Ubiquitin-like modifier-activating enzyme ATG7): marker via orthology, IEA based on Atg7 (Rno)
- bec-1 (Beclin homolog): marker via orthology, IEA based on Becn1 (Rno)
- C01G5.5 (NADP-dependent oxidoreductase domain-containing protein): implicated via orthology, IEA based on AKR1B1 (Hsa)
- C07D8.6 (NADP-dependent oxidoreductase domain-containing protein): implicated via orthology, IEA based on AKR1B1 (Hsa), Akr1b1 (Rno); IEA based on AKR1B1 (Hsa) | marker via orthology, IEA based on Akr1b1 (Rno)
- C53D5.5 (Gamma-glutamyltranspeptidase 1): marker via orthology, IEA based on GGT1 (Hsa)
- C56G3.2 (NADP-dependent oxidoreductase domain-containing protein): marker via orthology, IEA based on Akr1b1 (Rno) | implicated via orthology, IEA based on AKR1B1 (Hsa), Akr1b1 (Rno); IEA based on AKR1B1 (Hsa)
- cbp-1 (Protein cbp-1): implicated via orthology, IEA based on Ep300 (Rno)
- ced-3 (Cell death protein 3 subunit p17): marker via orthology, IEA based on Casp3 (Rno)
- ctl-1 (Catalase-2): marker via orthology, IEA based on Cat (Rno)
- ctl-2 (Peroxisomal catalase 1): marker via orthology, IEA based on Cat (Rno)
- ctl-3 (Catalase): marker via orthology, IEA based on Cat (Rno)
- daf-12 (Nuclear hormone receptor HR3;Nuclear hormone receptor family member daf-12): implicated via orthology, IEA based on VDR (Hsa)
- daf-18 (Phosphatidylinositol 3,4,5-trisphosphate 3-phosphatase and dual-specificity protein phosphatase daf-18): marker via orthology, IEA based on Pten (Rno)
- daf-2 (Insulin-like receptor subunit beta;Protein kinase domain-containing protein;receptor protein-tyrosine kinase): marker via orthology, IEA based on Igf1r (Rno) | implicated via orthology, IEA based on Insr (Mmu)
- ensh-1 (Fibrinogen C-terminal domain-containing protein): implicated via orthology, IEA based on Angpt2 (Rno)
- exc-15 (NADP-dependent oxidoreductase domain-containing protein): marker via orthology, IEA based on Akr1b1 (Rno) | implicated via orthology, IEA based on AKR1B1 (Hsa); IEA based on AKR1B1 (Hsa), Akr1b1 (Rno)
- F53F1.2 (NADP-dependent oxidoreductase domain-containing protein): implicated via orthology, IEA based on AKR1B1 (Hsa)
- fzo-1 (Transmembrane GTPase fzo-1): marker via orthology, IEA based on Mfn2 (Rno)
- gln-1 (glutamine synthetase): marker via orthology, IEA based on Glul (Rno)
- gln-2 (putative glutamine synthetase): marker via orthology, IEA based on Glul (Rno)
- gln-3 (Glutamine synthetase;glutamine synthetase): marker via orthology, IEA based on Glul (Rno)
- gln-5 (glutamine synthetase): marker via orthology, IEA based on Glul (Rno)
- gln-6 (glutamine synthetase): marker via orthology, IEA based on Glul (Rno)
- gpd-1 (Glyceraldehyde-3-phosphate dehydrogenase 1): marker via orthology, IEA based on Gapdh (Rno)
- gpd-2 (Glyceraldehyde-3-phosphate dehydrogenase 2): marker via orthology, IEA based on Gapdh (Rno)
- gpd-3 (Glyceraldehyde-3-phosphate dehydrogenase 3): marker via orthology, IEA based on Gapdh (Rno)
- gpd-4 (Glyceraldehyde-3-phosphate dehydrogenase 4): marker via orthology, IEA based on Gapdh (Rno)
- gst-10 (Glutathione S-transferase P 10;glutathione transferase): implicated via orthology, IEA based on GSTM1 (Hsa)
- gst-23 (Glutathione S-transferase): implicated via orthology, IEA based on GSTM1 (Hsa)
- H14N18.4 (Gamma-glutamyltranspeptidase 1): marker via orthology, IEA based on GGT1 (Hsa)
- hif-1 (Hypoxia-inducible factor 1;PAS domain-containing protein): marker via orthology, IEA based on HIF1A (Hsa) | implicated via orthology, IEA based on Hif1a (Rno)
- irk-3 (IRK_C domain-containing protein;Inward rectifier potassium channel C-terminal domain-containing protein): implicated via orthology, IEA based on Kcnj10 (Rno)
- K03B8.6 (uncharacterized protein): marker via orthology, IEA based on MMP9 (Hsa) | implicated via orthology, IEA based on MMP9 (Hsa)
- let-23 (Receptor tyrosine-protein kinase let-23;receptor protein-tyrosine kinase): marker via orthology, IEA based on EGFR (Hsa)
- let-60 (Ras protein let-60): implicated via orthology, IEA based on Hras (Rno)
- let-756 (Protein let-756): marker via orthology, IEA based on FGF2 (Hsa), Fgf2 (Rno) | implicated via orthology, IEA based on FGF2 (Hsa)
- lev-9 (Protein lev-9): marker via orthology, IEA based on APOH (Hsa)
- lsd-1 (Lysine-specific histone demethylase): marker via orthology, IEA based on KDM1A (Hsa), Kdm1a (Rno)
- mec-6 (Mechanosensory abnormality protein 6): marker via orthology, IEA based on PON1 (Hsa) | implicated via orthology, IEA based on PON1 (Hsa)
- mthf-1 (putative methylenetetrahydrofolate reductase (NADPH)): implicated via orthology, IEA based on MTHFR (Hsa)
- nhr-48 (Nuclear hormone receptor family member nhr-48;Nuclear receptor domain-containing protein): implicated via orthology, IEA based on VDR (Hsa)
- pat-2 (Integrin alpha pat-2): implicated via orthology, IEA based on Itga4 (Rno)
- pat-3 (Integrin beta pat-3): marker via orthology, IEA based on ITGB3 (Hsa)
- poml-2 (Arylesterase): marker via orthology, IEA based on PON1 (Hsa) | implicated via orthology, IEA based on PON1 (Hsa)
- poml-3 (SMP-30/Gluconolactonase/LRE-like region domain-containing protein): implicated via orthology, IEA based on PON1 (Hsa) | marker via orthology, IEA based on PON1 (Hsa)
- poml-4 (Arylesterase): implicated via orthology, IEA based on PON1 (Hsa) | marker via orthology, IEA based on PON1 (Hsa)
- ran-4 (putative nuclear transport factor 2): implicated via orthology, IEA based on Nutf2 (Rno) | marker via orthology, IEA based on NUTF2 (Hsa)
- sax-3 (Protein sax-3): marker via orthology, IEA based on Robo1 (Rno)
- skn-1 (BZIP domain-containing protein;Protein skinhead-1): implicated via orthology, IEA based on Nfe2l2 (Rno)
- sknr-1 (BZIP domain-containing protein): implicated via orthology, IEA based on Nfe2l2 (Rno)
- slt-1 (Slit homolog 1 protein): marker via orthology, IEA based on Slit2 (Rno)
- sod-1 (Superoxide dismutase): implicated via orthology, IEA based on SOD1 (Hsa)
- sod-5 (Superoxide dismutase): implicated via orthology, IEA based on SOD1 (Hsa)
- spr-5 (Lysine-specific histone demethylase 1): marker via orthology, IEA based on KDM1A (Hsa), Kdm1a (Rno)
- srp-2 (Serpin domain-containing protein): implicated via orthology, IEA based on SERPINE1 (Hsa); IEA based on AGT (Hsa), Agt (Rno), SERPINE1 (Hsa) | marker via orthology, IEA based on SERPINE1 (Hsa)
- srp-6 (Serpin domain-containing protein): implicated via orthology, IEA based on AGT (Hsa), Agt (Rno)
- srp-7 (Serpin domain-containing protein): implicated via orthology, IEA based on AGT (Hsa), Agt (Rno)
- srp-8 (Serpin domain-containing protein): implicated via orthology, IEA based on SERPINE1 (Hsa); IEA based on AGT (Hsa), Agt (Rno), SERPINE1 (Hsa) | marker via orthology, IEA based on SERPINE1 (Hsa)
- T03D8.6 (Gamma-glutamyltransferase;Gamma-glutamyltranspeptidase 1): marker via orthology, IEA based on GGT1 (Hsa)
- T15B7.1 (Fibrinogen C-terminal domain-containing protein): implicated via orthology, IEA based on ANGPT1 (Hsa)
- T22B7.4 (SGF29 C-terminal domain-containing protein): implicated via orthology, IEA based on SGF29 (Hsa)
- tin-44 (putative mitochondrial import inner membrane translocase subunit tin-44): marker via orthology, IEA based on Timm44 (Rno)
- ver-1 (Protein ver-1): implicated via orthology, IEA based on FLT1 (Hsa) | marker via orthology, IEA based on Flt1 (Rno)
- ver-3 (Tyrosine-protein kinase receptor ver-3): marker via orthology, IEA based on Flt1 (Rno) | implicated via orthology, IEA based on FLT1 (Hsa)
- ver-4 (Tyrosine-protein kinase receptor ver-4): implicated via orthology, IEA based on FLT1 (Hsa) | marker via orthology, IEA based on Flt1 (Rno)
- vps-26 (Vacuolar protein sorting-associated protein 26): implicated via orthology, IEA based on VPS26A (Hsa)
- W03G11.3 (Putative alpha-L-fucosidase): marker via orthology, IEA based on Fuca1 (Rno)
- Y17G9B.8 (SGF29 C-terminal domain-containing protein): implicated via orthology, IEA based on SGF29 (Hsa)
- Y39G8B.1 (NADP-dependent oxidoreductase domain-containing protein): implicated via orthology, IEA based on AKR1B1 (Hsa); IEA based on AKR1B1 (Hsa), Akr1b1 (Rno) | marker via orthology, IEA based on Akr1b1 (Rno)
- Y39G8B.2 (NADP-dependent oxidoreductase domain-containing protein): implicated via orthology, IEA based on AKR1B1 (Hsa); IEA based on AKR1B1 (Hsa), Akr1b1 (Rno) | marker via orthology, IEA based on Akr1b1 (Rno)
- Y7A9A.1 (Gamma-glutamyltranspeptidase 1): marker via orthology, IEA based on GGT1 (Hsa)
- Y92H12BL.1 (TRAM domain-containing protein;Threonylcarbamoyladenosine tRNA methylthiotransferase): implicated via orthology, IEA based on CDKAL1 (Hsa)
- Y94H6A.7 (Low molecular weight phosphotyrosine protein phosphatase): implicated via orthology, IEA based on ACP1 (Hsa)
- ZC443.1 (NADP-dependent oxidoreductase domain-containing protein): marker via orthology, IEA based on Akr1b1 (Rno) | implicated via orthology, IEA based on AKR1B1 (Hsa), Akr1b1 (Rno); IEA based on AKR1B1 (Hsa)
- zmp-5 (Peptidase metallopeptidase domain-containing protein): marker via orthology, IEA based on MMP2 (Hsa)

Further genes annotated to more specific terms (10):
C27A7.3, calu-1, cor-1, enpp-1, F59F5.3, pvf-1, rsp-1, rsp-2, sex-1, ZK484.7
